Organism: Danio rerio
Source: Gene Ontology annotations
Aspect: biological process
Evidence codes: IBA biological aspect of ancestor

Genes annotated directly (2):
- prorp (protein only RNase P catalytic subunit): involved in, IBA
- trmt10c: involved in, IBA

GO term: mitochondrial tRNA 5'-end processing
The process in which the 5' end of a pre-tRNA molecule is converted to that of a mature tRNA in the mitochondrion.
Identifier: GO:0097745
Parent terms: is a mitochondrial RNA 5'-end processing; is a mitochondrial tRNA processing; is a tRNA 5'-end processing
